Organism: Homo sapiens
Source: Harmonizome dataset GO Biological Process Annotations
Set type: biological process
Association: gene-biological process associations from curated gene annotations
Measurement: association by literature curation

Genes (17):
CGAS, STING1, IL12RB1, LILRB1, IL23A, IL23R, RIGI, SIN3A, IL4, AIM2, IL12B, PYCARD, APOBEC3G, SMURF1, MAVS, TRAF3IP2, APOBEC3F

Gene set: positive regulation of defense response to virus by host
Any host process that results in the promotion of antiviral immune response mechanisms, thereby limiting viral replication. (Gene Ontology, GO_0002230)
Link: http://amigo.geneontology.org/amigo/term/GO:0002230
